Organism: Homo sapiens
Source: Enrichr library Rare Diseases AutoRIF Gene Lists
Set type: genes associated with a disease
Resource: https://amp.pharm.mssm.edu/geneshot/

Genes (10):
C2, AK1, PELO, FBN1, MYH8, FBN2, C3, PRKAR1A, TPM3, TPM2

Gene list: Trismus-pseudocamptodactyly syndrome
